# alimentary system

Organism: Caenorhabditis elegans
Source: WormBase anatomy annotations
Further genes annotated only to more specific terms: 12293

Genes expressed here (5):
- cbp-1 (Protein cbp-1): WBPaper00045253
- rib-1 (Exostosin-1 homolog): WBPaper00050624
- eat-20 (Abnormal pharyngeal pumping eat-20): partial, WBPaper00003907
- nac-3 (Sodium-dependent high-affinity dicarboxylate transporter 3): WBPaper00005726
- nac-1 (Sodium-dependent low-affinity dicarboxylate transporter 1): WBPaper00005726

Genes expressed here: WBPaper00041419 (5):
rcat-1, daf-12, aly-2, mep-1, ama-1

Identifier: WBbt:0005748
Parent terms: is a Organ system
Child terms with annotated genes: pharynx (7633); buccal cavity (7); anus (14); pharyngeal-intestinal valve (734); intestine (7591); rectum (2737); cloaca (2); proctodeum (10)
